Phenotype: abnormal development of pronephric kidney
Species: Xenopus laevis
Database: Xenbase phenotype annotations
Description: An abnormal development of the pronephric kidney.
Identifier: XPO:0132302

Genes whose perturbation gives this phenotype (12):
- dvl1.L (dishevelled segment polarity protein 1 L homeolog): morpholino injection PMID:21059920; mRNA injection PMID:21059920
- dvl1.S (dishevelled segment polarity protein 1 S homeolog): morpholino injection PMID:21059920; mRNA injection PMID:21059920
- dvl3.L (dishevelled segment polarity protein 3 L homeolog): morpholino injection PMID:21059920
- dvl3.S (dishevelled segment polarity protein 3 S homeolog): morpholino injection PMID:21059920
- fzd8.L (frizzled class receptor 8 L homeolog): morpholino injection PMID:21059920
- fzd8.S (frizzled class receptor 8 S homeolog): morpholino injection PMID:21059920
- gdf6.L (growth differentiation factor 6 L homeolog): morpholino injection PMID:32737436
- gdf6.S (growth differentiation factor 6 S homeolog): morpholino injection PMID:32737436
- invs.L (inversin L homeolog): morpholino injection PMID:21059920
- invs.S (inversin S homeolog): morpholino injection PMID:21059920
- ssbp2.L (single-stranded DNA binding protein 2 L homeolog): morpholino injection PMID:37794075
- ssbp2.S (single-stranded DNA binding protein 2 S homeolog): morpholino injection PMID:37794075
